Set: Autism
Species: Homo sapiens
Database: Harmonizome dataset DisGeNET Gene-Phenotype Associations
Description: A disorder beginning in childhood. It is marked by the presence of markedly abnormal or impaired development in social interaction and communication and a markedly restricted repertoire of activity and interest. Manifestations of the disorder vary greatly depending on the developmental level and chronological age of the individual. (DSM-IV). An autism spectrum disease that is a disorder of neural development characterized by impaired social interaction and communication, and by restricted and repetitive behavior observed in children before a child is three years old. (Experimental Factor Ontology, EFO_0003758)
Link: https://www.disgenet.org/browser/0/1/0/C0856975
Set type: phenotype
Association: gene-phenotype associations curated from genetic association studies
Measurement: genetic association by data aggregation from genome-wide association and other genetic association studies

Genes (3):
CEP128, TSHR, VAMP2
